Relations of Homo sapiens DENND1B in curated interaction databases, through Pathway Commons

DENND1B interacts with ARF1 (BioGRID) [PMID 33443570]; ARF4 (BioGRID) [PMID 33443570]; ARF5 (BioGRID) [PMID 33443570]; FKBP8 (BioGRID) [PMID 33961781]; HNRNPL (BioGRID) [PMID 28611215]; HOOK1 (BioGRID) [PMID 34133714]; LNX1 (IntAct/BioGRID) [PMID 32296183]; RAB35 (BioGRID) [PMID 33443570]; RBFOX2 (BioGRID) [PMID 34133714]; S100A6 (BioGRID) [PMID 33961781]; SERPINA12 (IntAct/BioGRID) [PMID 26186194, 28514442, 33961781]; SFN (IntAct/BioGRID) [PMID 36931259]; VIRMA (BioGRID) [PMID 29507755]; XPO1 (BioGRID) [PMID 26673895]; YWHAB (IntAct/BioGRID) [PMID 36931259]; YWHAE (IntAct/BioGRID) [PMID 36931259]; YWHAG (IntAct/BioGRID) [PMID 36931259]; YWHAH (IntAct/BioGRID) [PMID 36931259]; YWHAQ (IntAct/BioGRID) [PMID 36931259]; YWHAZ (IntAct/BioGRID) [PMID 36931259].